Organism: Homo sapiens
Source: Harmonizome dataset CCLE Cell Line Gene Expression Profiles
Set type: cell line
Association: gene-cell line associations by differential expression of gene across cell lines
Measurement: gene expression by microarray

High expression (653):
HRH4, SIGLEC5, SLC28A3, FCAR, TMEM242, SREK1IP1, ZNF830, SYNCRIP, BCLAF1, CCDC28A, P4HB, PRP4K, EIF3A, MED23, SMIM15, RXRB, APPL1, EFTUD2, QTGAL, HELZ, GJA3, SUZ12, MAPK14, LY6G5B, PXK,
ZNF155, BRCA1, AP5B1, SLC22A16, CCDC43, RREB1, MPO, SNORD104, ATF6B, PRTN3, CCNC, DMXL2, SYCP2L, PNRC1, LRP3, CCT8L2, KCNQ5, AGPAT4-IT1, ZKSCAN4, PA2G4, CASP8AP2, RNF8, RIOK1, GNB4, PDCD6IP,
CST7, CD300LF, PLPPR3, ROPN1L, AFG1L, COIL, METTL14, ZDHHC6, PHF3, MBTD1, PM20D2, TAF11, SNX3, CYB5R4, PIM1, ATAD5, ZKSCAN8, ANO7, MTO1, REPS1, TBP, PIAS1, ADPGK, NUFIP2, RASSF4,
NFYA, RETN, NFAM1, LPO, EPCIP-AS1, TAS2R4, SRPK1, CALR, GRN, TMEM87A, P2RY2, VIRMA, LARP4B, CA2, CNPY3, MTREX, TRIM65, SCAF8, HSH2D, KLHDC3, MDN1, ELP3, GCA, ABRAXAS2, DENND3,
TBC1D2B, PNP, NCOA4, NUP54, LOC100506882, ZNF292, CLEC12A, MRPL18, CDC40, VTA1, ABCE1, HBS1L, QKI, CAT, CEBPA, ELANE, KCNAB2, MLC1, FBXO9, FAAP100, ZNF609, CEACAM4, GAPT, C6orf163, SPI1,
SEC63, UBR2, BRD2, MAP3K7, POP1, ZNF224, KIAA1586, GPBP1L1, CPD, DBF4B, SENP6, MRS2, C8orf44, GRB2, TRAPPC11, TRPM7, BLTP2, SLC39A11, C6orf62, ZKSCAN3, MTPAP, C22orf39, SMIM8, LRRC37B, RMND1,
DYNC2H1, PPIP5K2, SNRNP48, ATP8B4, SLC26A8, FPR2, AIG1, CUTC, PSTPIP1, CSF3R, CTSG, AGTPBP1, ZUP1, CDC5L, TRERF1, C3AR1, CEP57L1, DCAF7, SCARNA17, FAM204A, RBL2, POLR1C, ERVFRD-1, NOD1, MCEMP1,
GBE1, JRK, TMEM170B, ADGRG3, ACSS1, SNAP23, ZNF814, ZNF235, DDX42, ZNF22-AS1, SMG8, CEBPE, SLC29A1, MCM3, ADAT2, ZSCAN23, ZMYM4, NUP153, LYST, E2F3, EXOSC7, ERLIN1, BLMH, CAMKK2, WDR37,
SPOP, DAXX, PIWIL4, IPCEF1, ARL11, CEP162, CGAS, CD69, RBM15, ZNF169, PREP, MTFR2, FAM215A, SLC25A19, TAF8, MNDA, AK2, LINC00515, SLC2A5, RRAGD, FAM170B, FLI1, RBPJ, CANX, SSR1,
ZBTB24, TRPC2, TAF4B, CLEC4D, SLC19A1, LOC100130856, PRIM2, GOSR1, EEF1A1, TCP1, ZNF22, BTNL2, RNGTT, ZDHHC3, MSL2, SRP72, ABT1, PCA3, USP32, CCDC34, ZBTB9, MFSD1, GGA3, NKAPD1, NUP62,
PIK3CG, BAG6, POLQ, ANKRD13D, LOC100507462, EFCAB12, ANKRD17, ZBTB2, TBC1D22B, NF1, NUCB2, VCPIP1, HDAC2, NMT1, CTDP1, GNL3, MBD4, IL17RA, BRIP1, TMA16, ZFP36L2, MAN2A2, BCKDHB, MAD1L1, PEX3,
LATS1, NAA50, ZNF701, RASSF2, MED24, AZI2, NUP43, PDE1B, EXOC6, TRPM2, ACACA, TNFSF13B, ATF2, ZSCAN12, DGCR11, DCAF1, DPP7, ICE2, DEF6, NOD2, MKNK1, VPS36, SHPRH, GFI1, ZNF234,
ZSCAN22, CYRIB, AATF, ZNF852, WDR46, TNFRSF1B, MATK, B4GALT5, PROK2, CSPP1, HESX1, LOC149373, MCM9, DLX4, TAF9, LAIR1, TMEM272, ERICH1, ZNF221, PRRC2A, CNBP, RPL27A, RAD51D, RAB31, CWF19L1,
SUPT6H, AKAP8, LIG3, DFFB, MED30, RNFT1, NLRC4, ZNF461, TAS2R39, ASCC3, SIRPB1, MTDH, IKZF4, CETN1, UTP23, GBP5, NEU3, CELA1, AARS2, F13A1, KIR3DL2, SIRPB2, ZCCHC4, TMEM86B, CCDC169,
CATSPER2, POLG2, SLC17A9, ANKRD55, MAP3K4, CFD, MAP2K7, CNOT7, SERPINB1, SAG, SLC60A2, SNRPC, MED1, LMBRD1, CXCR2, TOPBP1, MS4A3, FCN1, ECHDC1, N4BP2L1, CENPQ, KATNA1, GOLGA8A, MGA, VCF1,
CLTCL1, ACAT2, RBM17, BPI, PAK1IP1, HIPK3, DEK, ABCF1, PLEK, RSRC1, N4BP2L2, RBL1, NFRKB, ZNF614, ZNF451, CDKAL1, SLC35A1, MTRES1, EEF1E1, ZFYVE28, ZNF225, LTV1, PGS1, GPR32, CEP43,
MDC1, VPS37A, CEP152, TFEC, CLEC5A, IKBKB, ZNF233, KIRREL2, GGT5, SMARCD2, SLC27A2, FOXK2, SCARNA2, NPHP4, PRAM1, TBXAS1, CDC27, PDSS1, KCTD20, HSF2, CCR6, PMPCA, ARFGEF1, SLC14A2, RSAD1,
CDK12, SRP68, FBXO5, ZNF473, LYRM2, RPTOR, BICRAL, KLRG1, NRROS, MED20, ABRACL, TET3, ZEB2, TLK2, EXOSC10, TADA2A, MRPL45, DYNLT5, MBNL1, GRIK5, LILRA2, LBR, RNASET2, GPANK1, LRRC34,
ZNF382, BLOC1S6, PLCB2, MED13, AGPAT5, ZNF749, ZNF395, CLEC12B, RPL15, SPN, PIP4K2B, KRTAP7-1, NME8, UTP18, UBE2L3, PRG2, TAS2R5, AZU1, RNASE3, MED28, ANKRD27, PDCD2, CTDSPL2, PDSS2, ZNF391,
C1orf174, MYC, TIPE2, ELL, PPP1R27, PPIL2, EZH1, KANSL1, CARNMT1, TMEM50B, DGKZ, PEX7, TJAP1, RHOT1, PAK2, SLC66A2, PPIP5K1, ANXA11, RTF1, HEATR6, PDZD9, ZGRF1, INTS2, ZNF551, AFMID,
TMEM217, KBTBD11, SERPINB10, IREB2, MAP3K3, KRT72, MCTP1, PRDX3, PGD, ABCA11P, FIG4, NOCT, GPR160, PHF10, LILRB2, TRIM27, CWC27, NLE1, ZNF445, ARF2P, HAUS2, IBTK, SIGLECL1, UBXN11, ITGAM,
DHX8, CD33, VPS13C, TIAL1, LOC100289495, SLC22A15, MAK16, NOAZFP, ZNF670, U2SURP, IRAK3, SLC15A2, FUT4, ORC3, SNAI3, PIGS, WRNIP1, KLHL11, GRAMD4, TEX15, SLC10A7, HELB, RNASE2, RNASE2CP, RPAP1,
DIDO1, SLC16A10, RAB8A, PPP4R3B, MAPK1, COX7A2, OR1I1, TAOK1, IFNGR1, KPNA5, SUV39H2, VAMP8, ZNF230, FAR1, ATP2B4, GIGYF2, FUT7, CHST11, XPO4, TPP2, APOL4, ANAPC5, TEFM, TMEM106A, MKS1,
WTAP, ZNHIT3, LMO2, AIF1, CORO7, KIAA0930, PIGN, C1orf162, RANBP1, PRKDC, POMK, IQCB1, SLFN13, ZMYM6, CITED2, ZSCAN9, GNA15, ZNF148, SLCO4C1, LGALS12, AHI1, ZNF37BP, G3BP2, SCGB1C1, CFAP44,
HDHD5, TENT2, TENT5A, AMD1, CD300C, ZNF654, BECN1, CISH, CTSW, ATG7, ZNF318, POLR1H, NSRP1, RFC1, PRKAR2A, CHCHD7, FLJ16779, PRCP, THEMIS2, LINS1, LSM14A, MORC3, ZNF660, ARRB2, ACLY,
ORC2, ZNF780B, RANBP9, ERMARD, LOC646214, MPC1, ZBED4, CD164, PGPEP1, AFF1, SCAMP1, UPF2, HACE1, TSKS, NAA15, TREM2, MIR646HG, DOP1B, HIVEP2, XPO5, MYO1F, ACAP2, CMTM2, TCF24, COQ8A,
GLO1, TREML2, KHDC1

Low expression (268):
TESK1, TMEM134, ACTR10, LINC03122, CDK16, SIPA1L1, SLC35E4, MTX3, SLC12A2, SKIL, DYNC1H1, PDZD11, ABHD1, IRF2BPL, SWI5, SRD5A1, UBB, KLF10, CCDC107, KLHL27, EMC8, NFKBIA, FAM177A1, CYP4A11, MAGEF1,
BCL3, HMGB3P1, PRPF40B, GSKIP, FBXL18, NAA10, CAAP1, C1orf122, FKBP3, SUN1, LGI1, FAM3A, GC, TSC22D1, PERM1, EIF2B2, FAM47B, DMWD, CCS, CCNQ, SLC45A1, COQ4, NAXE, WDR45, ARPC5L,
MBTPS2, GDI1, RC3H2, EMD, TRIO, C20orf96, SEC61B, IDS, CYP24A1, YIPF6, ARPC1A, CMC2, ACVR1, DYNLL1, MYL5, CHPF, ENC1, SLC4A3, KCND1, EXT1, SSR4, NIBAN2, EMC9, FLJ32154, LOC100505985,
SNX24, TNNT3, GBP6, COX4I1, TRAF5, ADCY3, CRK, SLC37A3, DENND6B, LTBP3, PSMB5, WDR13, WWC3, MSANTD2, TEAD1, SENP3, CREB3, ATP1B1, RMST, LOC100506870, DYNLT2B, SCML1, FADS3, TRAPPC2L, COL26A1,
BCLAF3, FAIM, TRPT1, UBE2U, ENDOD1, ISCA2, CCDC92, IFT43, HCCS, NTMT1, BFSP1, TRIM47, PECR, STK39, TNFRSF21, DTX3, SLC10A3, CHMP5, KLHDC2, CLTA, TRAT1, CGRRF1, GNGT1, UBQLN2, COA1,
CRYBA2, NPDC1, TUBB2A, NIT1, GABRA2, LRRC2, SPATA20, CMC4, TMEM116, SRGAP1, WDFY3-AS2, DISP1, DUSP15, RTRAF, PGP, C1orf53, LOC100268168, GSTZ1, TMEM8B, SLC25A44, NDUFS8, VPS9D1, IFT74, PSEN2, STYXL1,
RAB9A, LRP11, PTK2, ALDH9A1, NDUFA8, GPR107, TEX55, CEP170B, LOC100506047, SPSB2, CHMP1A, LOC100133461, PDE4DIP, CSKMT, CCKAR, ENHO, PHLDB1, CDKN3, EFCAB11, SLC26A11, NACAD, PRRT3, MAGEB1, CELSR1, XIAP,
CDR2, KCMF1, SH3GLB2, SLC5A2, TNS3, WFS1, XIRP2, C9orf43, DNAI1, SLC25A5, RRAGA, PEMT, ZBTB42, COLCA1, ANKRD52, ADGRB2, GPRIN1, PLAA, PRM2, SERTAD1, FAM24B, EXD3, MAP3K13, OR12D2, PIGP,
DTHD1, LELP1, DOLK, SYNGR3, TM9SF1, MAP3K12, SGPP1, LRRC8A, CASK, CLCN2, CAMK1, NTNG1, LOC285819, IFNK, TTLL11, CTRB2, APOO, SMAD5, GUK1, CKAP4, HINT2, MCL1, SNTB2, TSEN15, CTTN,
PGRMC1, ITGB5, IFT22, PALLD, NKAP, ZNF786, VTI1B, ARHGEF12, SYAP1, DNAH8, TSPAN13, DNAJB2, SLC25A6, ZFYVE21, LINC00467, IER3, IRX2, ADGRA1, SLC25A25, TMPRSS5, LOC100130452, TIGAR, WHRN, HSD17B10, LOC100288152,
SNCB, DELEC1, SH3RF1, LINC01587, SLC22A7, SPEG, ERCC6L2-AS1, TRIOBP, COQ6, MAGED2, PINK1, ATG101, TMEM256, FOLR3, SHROOM1, NMT2, CD160, YBEY

Gene list: EM2
disease: leukemia, chronic myeloid (Cell Line Ontology, CLO_0002922)
